Relations of Homo sapiens HINT2 in MSigDB transcription factor motif sets, through Pathway Commons

HINT2 has its expression controlled by MEIS1.